Pathway Commons Protein-Protein Interactions
Organism: Homo sapiens
Source: Harmonizome
Protein-protein interactions from low-throughput or high-throughput studies aggregated by Pathway Commons from the following databases: Reactome, NCI Pathways, PhosphoSite, HumanCyc, HPRD, PANTHER, DIP, BioGRID, IntAct, BIND, Transfac, MiRTarBase, Drugbank, Recon X, Comparative Toxicogenomics Database, and KEGG

KANK4: PKM, UBC
  KN motif and ankyrin repeat domains 4.  (NCBI Entrez Gene Database, 163782)
KLHL33: NUDCD3
  kelch-like family member 33.  (NCBI Entrez Gene Database, 123103)
SULT4A1: MAPK3, PIN1, POT1
  sulfotransferase family 4A, member 1. This gene encodes a member of the sulfotransferase family. The encoded protein is a brain-specific sulfotransferase believed to be involved in the metabolism of neurotransmitters. Polymorphisms in this gene may be associated with susceptibility to schizophrenia. [provided by RefSeq, Jul 2008] (NCBI Entrez Gene Database, 25830)
ZNF280A: KDM1A
  zinc finger protein 280A. This gene encodes a zinc finger protein. The encoded protein contains 4 C2H2-type zinc fingers, which are commonly found in transcription factors. A variety of functions may be performed by this type of zinc finger protein, including the binding of DNA or RNA. [provided by RefSeq, Apr 2014] (NCBI Entrez Gene Database, 129025)
ZCCHC24: VKORC1
  zinc finger, CCHC domain containing 24.  (NCBI Entrez Gene Database, 219654)
GOLGA8B: NRF1
  golgin A8 family, member B.  (NCBI Entrez Gene Database, 440270)
RAD21L1: UBC
  RAD21-like 1 (S. pombe).  (NCBI Entrez Gene Database, 642636)
GPHB5: GPHA2
  glycoprotein hormone beta 5. GPHB5 is a cystine knot-forming polypeptide and a subunit of the dimeric glycoprotein hormone family (Hsu et al., 2002 [PubMed 12089349]).[supplied by OMIM, Mar 2008] (NCBI Entrez Gene Database, 122876)
ZKSCAN3: GRB2
  zinc finger with KRAB and SCAN domains 3.  (NCBI Entrez Gene Database, 80317)
GINM1: NRF1, UBC
  glycoprotein integral membrane 1.  (NCBI Entrez Gene Database, 116254)
KLHL32: APP, CDK4, HSP90AA1, HSP90AB1, NUDCD3
  kelch-like family member 32.  (NCBI Entrez Gene Database, 114792)
CCDC11: APP, CCDC85B, NRF1, TEX11
  cilia and flagella associated protein 53.  (NCBI Entrez Gene Database, 220136)
SLC25A30: UBC
  solute carrier family 25, member 30. Although the outer mitochondrial membrane is permeable to many small metabolites, transport of solutes across the inner mitochondrial membrane is achieved by members of the mitochondrial carrier protein family, such as SLC25A30 (Haguenauer et al., 2005 [PubMed 15809292]).[supplied by OMIM, Mar 2008] (NCBI Entrez Gene Database, 253512)
CORO6: UBC
  coronin 6.  (NCBI Entrez Gene Database, 84940)
SLC23A3: IGF1R
  solute carrier family 23, member 3.  (NCBI Entrez Gene Database, 151295)
ZDHHC14: ELAVL1
  zinc finger, DHHC-type containing 14.  (NCBI Entrez Gene Database, 79683)
ZNF705A: NRF1
  zinc finger protein 705A.  (NCBI Entrez Gene Database, 440077)
NTSR1: ARRB2, NTS, UBC
  neurotensin receptor 1 (high affinity). Neurotensin receptor 1 belongs to the large superfamily of G-protein coupled receptors. NTSR1 mediates the multiple functions of neurotensin, such as hypotension, hyperglycemia, hypothermia, antinociception, and regulation of intestinal motility and secretion. [provided by RefSeq, Jul 2008] (NCBI Entrez Gene Database, 4923)
SNX25: SIX5, UBC
  sorting nexin 25.  (NCBI Entrez Gene Database, 83891)
SEL1L2: UBC
  sel-1 suppressor of lin-12-like 2 (C. elegans).  (NCBI Entrez Gene Database, 80343)
RHBDL3: BIK, EIF2AK3, PTCRA, UBC, VCP
  rhomboid, veinlet-like 3 (Drosophila).  (NCBI Entrez Gene Database, 162494)
ULBP3: HCST, HNF4A, KLRK1
  UL16 binding protein 3.  (NCBI Entrez Gene Database, 79465)
PHACTR1: ACTA1, PPP1CA
  phosphatase and actin regulator 1.  (NCBI Entrez Gene Database, 221692)
TMEM194A: ELAVL1, UBC
  transmembrane protein 194A.  (NCBI Entrez Gene Database, 23306)
ATHL1: PAXIP1
  ATH1, acid trehalase-like 1 (yeast).  (NCBI Entrez Gene Database, 80162)
SLC22A9: NHERF4, NHERF1, NHERF2
  solute carrier family 22 (organic anion transporter), member 9.  (NCBI Entrez Gene Database, 114571)
ZBTB38: CBFA2T3, MYBPH, PPP1CA, RBBP6, TRAPPC2, UBC
  zinc finger and BTB domain containing 38. The protein encoded by this gene is a zinc finger transcriptional activator that binds methylated DNA. The encoded protein can form homodimers or heterodimers through the zinc finger domains. In mouse, inhibition of this protein has been associated with apoptosis in some cell types. [provided by RefSeq, Jun 2010] (NCBI Entrez Gene Database, 253461)
KLHL35: ACVR1, NRF1, NUDCD3, TGFBR1
  kelch-like family member 35.  (NCBI Entrez Gene Database, 283212)
ZCWPW2: UBC
  zinc finger, CW type with PWWP domain 2.  (NCBI Entrez Gene Database, 152098)
TMEM179B: HNRNPR, HNRNPUL1
  transmembrane protein 179B.  (NCBI Entrez Gene Database, 374395)
